Hypermethioninemia
Homo sapiens, DisGeNET, all sources

UMLS: C4048705
Class: Disease or Syndrome

Score 0.3 or more (3):
- MAT1A (methionine adenosyltransferase 1A)
- AHCY (adenosylhomocysteinase)
- GNMT (glycine N-methyltransferase)

Score 0.1 to 0.3 (5):
ADK, CBS, FAH, SKIC3, SLC25A13

Score below 0.1, mostly text-mined (8):
ACAT1 IL6 MAT2A MMP2 MTRR SPP1 MCCD1 LOC102724560
